microRNA set: cytoplasmic side of plasma membrane (GO:0009898)
Species: Mus musculus
Database: miEAA, GO Annotations indirect mature

microRNAs (158):
mmu-miR-200a-3p, mmu-miR-3082-5p, mmu-miR-1954, mmu-miR-883b-3p, mmu-miR-217-5p, mmu-miR-24-3p, mmu-miR-143-3p, mmu-miR-15a-5p, mmu-miR-466c-3p, mmu-miR-1894-3p, mmu-miR-5121, mmu-miR-216a-5p, mmu-miR-3089-5p, mmu-miR-1264-3p, mmu-miR-329-3p, mmu-miR-669c-3p, mmu-miR-3110-5p, mmu-miR-804, mmu-miR-3085-3p, mmu-miR-19b-3p, mmu-miR-221-3p, mmu-miR-193b-3p, mmu-miR-466o-3p, mmu-miR-883a-3p, mmu-miR-7b-5p,
mmu-let-7b-5p, mmu-miR-466h-5p, mmu-miR-129-1-3p, mmu-miR-483-5p, mmu-miR-124-3p, mmu-miR-7068-3p, mmu-miR-1896, mmu-miR-204-5p, mmu-miR-709, mmu-miR-669n, mmu-miR-665-3p, mmu-miR-466j, mmu-miR-3087-3p, mmu-miR-592-5p, mmu-miR-691, mmu-miR-34b-5p, mmu-miR-494-3p, mmu-miR-9-5p, mmu-miR-3967, mmu-miR-324-3p, mmu-miR-486a-5p, mmu-miR-5123, mmu-miR-539-5p, mmu-miR-669b-5p, mmu-miR-26a-5p,
mmu-miR-466f-5p, mmu-miR-669f-3p, mmu-miR-362-5p, mmu-miR-211-5p, mmu-miR-141-3p, mmu-miR-466l-5p, mmu-miR-568, mmu-miR-686, mmu-miR-546, mmu-miR-23a-3p, mmu-miR-222-3p, mmu-miR-1193-3p, mmu-miR-369-3p, mmu-miR-451a, mmu-miR-129-5p, mmu-miR-124-5p, mmu-miR-410-3p, mmu-miR-3470a, mmu-miR-145a-5p, mmu-miR-132-3p, mmu-miR-1843b-5p, mmu-miR-466b-3p, mmu-miR-7018-3p, mmu-miR-3064-5p, mmu-miR-466i-3p,
mmu-miR-466d-5p, mmu-miR-467f, mmu-miR-466k, mmu-miR-760-5p, mmu-miR-3473c, mmu-miR-344d-3p, mmu-miR-148a-3p, mmu-miR-384-3p, mmu-miR-509-3p, mmu-miR-362-3p, mmu-miR-382-5p, mmu-miR-205-5p, mmu-miR-374b-5p, mmu-miR-26b-5p, mmu-miR-450b-5p, mmu-miR-129-2-3p, mmu-miR-694, mmu-miR-1971, mmu-miR-466i-5p, mmu-miR-3108-5p, mmu-miR-20a-5p, mmu-miR-669m-5p, mmu-miR-1981-5p, mmu-miR-759, mmu-miR-466p-3p,
mmu-miR-466q, mmu-miR-696, mmu-miR-687, mmu-miR-139-5p, mmu-miR-144-3p, mmu-miR-146a-5p, mmu-miR-214-3p, mmu-miR-335-3p, mmu-miR-7023-3p, mmu-miR-466n-5p, mmu-miR-19a-3p, mmu-miR-136-5p, mmu-miR-1199-5p, mmu-miR-18a-5p, mmu-miR-365-3p, mmu-miR-466f-3p, mmu-miR-499-5p, mmu-miR-3473d, mmu-miR-544-5p, mmu-miR-3106-5p, mmu-miR-1931, mmu-miR-692, mmu-miR-149-5p, mmu-miR-5135, mmu-miR-203-3p,
mmu-miR-223-3p, mmu-miR-875-3p, mmu-miR-301b-3p, mmu-miR-1b-5p, mmu-miR-125a-5p, mmu-miR-668-3p, mmu-miR-3473a, mmu-miR-541-5p, mmu-miR-425-5p, mmu-miR-421-3p, mmu-miR-21a-5p, mmu-miR-5098, mmu-miR-466m-3p, mmu-miR-146a-3p, mmu-miR-764-3p, mmu-miR-216b-5p, mmu-miR-3074-5p, mmu-miR-23a-5p, mmu-miR-1964-5p, mmu-miR-1195, mmu-miR-301a-3p, mmu-miR-30e-5p, mmu-miR-741-3p, mmu-miR-343, mmu-miR-674-5p,
mmu-miR-181a-5p, mmu-miR-152-3p, mmu-miR-344e-3p, mmu-miR-17-5p, mmu-miR-466m-5p, mmu-miR-3965, mmu-miR-5125, mmu-miR-340-5p
